Organism: Homo sapiens
Source: ChEA3 tissue library, hematopoietic
Content: genes co-expressed with the factor in samples of this tissue

Co-expressed genes (300):
CHST5, TRIM72, CACNA1A, MTHFD2P1, ANKS4B, CA5A, RP11-354K4.1, PLPP2, TLCD2, PCDHB1, MARVELD3, CCR4, CAMK2B, HMGN1P14, SSTR2, BCDIN3D, TSPAN10, CELF4, MOGAT3, MIR9-1HG, CHST6, GPR85, GLB1L3, GGT6, TACC2,
ZNF713, RP11-154D6.2, PPIL6, NPFFR1, SLC29A4, FUT2, IYD, HAMP, ST8SIA1, SH2D3A, DACT3, POU2F3, BMPR1A, RP11-113I24.1, PDE4C, PRSS27, ZNF793, TFAP4, GHR, KLLN, LGI1, ZNF843, SLC7A14, TCF23, PLA2G4C,
ADAMTS4, ZBTB8B, PRKN, HMGB1P39, SLC47A1, USHBP1, CDKL5, SCN3B, GCM1, ITIH5, VSTM4, MYH7B, DRAXIN, PGBD4, ALG14, C5AR2, WTIP, FBXO48, MRPS17P1, ZNF382, SCRG1, FBXO27, PTGIR, NOVA1, SFI1,
RBM22P2, CNDP1, MYO15A, CYP4F8, ADAM29, HAP1, RIMS2, RP11-286N22.8, RP1-34L19.1, SLC52A1, CELF5, EMP2, STPG1, PCNX2, MAS1, PKD1L2, FER1L4, KCTD19, EFR3B, WNT9B, FAM110D, SLC1A6, TSLIG3C, STMND1, RBFOX3,
DENND2C, AC083899.1, SCIN, PRELP, SAMD5, RNF207, DDX25, C2orf92, SDC3, YWHAQP5, SLITRK2, GPLD1, MOBP, CTD-2062F14.2, TRIM73, CFAP74, KCNJ6, PDGFA, SLC28A2, AC004386.4, AC073065.3, RGS9, ACP7, FGF8, ZNF66,
NUGGC, C3orf70, FARP1, UBTFL9, SHISA9, ASGR1, SLC51A, RPLP0P2, KSR2, SPIRE2, TNIP3, RP11-93O17.2, PPIAL4G, ATP6V0D2, SYNPO2L, SLC24A2, DNAL1, SHH, DPP6, CA6, RP1-296G17.3, SULT2A1, ZNF969P, RPS3AP46, TRIML2,
CTB-147N14.7, RILPL1, AC009947.2, RP1-202I21.3, ZNF774, RP11-564H18.1, RP5-1193P9.2, RP11-529J17.5, IGHVII-62-1, FXYD6P3, RP11-17E15.1, RP11-627K11.5, AC087651.1, AC005042.1, AC006499.9, AC007322.5, AC008622.1, AC008641.1, AC011380.1, AC012363.1, AC016734.1, AC018902.1, AC022210.1, AC026449.1, AC055866.1,
AC069499.1, AC073130.2, AC091304.1, AC098784.1, AC104581.1, AC105009.1, AC126407.1, AL049872.1, AL138751.1, AL158839.1, AL356135.1, AP001888.1, CR759815.1, CR847794.1, CT476828.15, CT476828.7, CT476828.8, CTD-2031P19.4, GU182354.5, GU182358.3, HCG19P, IGHD1-1, IGHD1-14, IGHD1-20, IGHD1-26,
IGHD1-7, IGHD1OR15-1A, IGHD1OR15-1B, IGHD2-21, IGHD4-11, IGHD4-17, IGHD4-23, IGHD4-4, IGHD4OR15-4A, IGHD4OR15-4B, IGHD5-12, IGHD5-18, IGHD5-24, IGHD5-5, IGHD5OR15-5A, IGHD5OR15-5B, IGHD6-13, IGHD6-19, IGHD6-25, IGHD6-6, IGHD7-27, IGHV1OR16-2, IGHVIII-22-2, KRT18P53, NMTRS-TGA3-1,
RP1-66C13.2, RP11-145M9.2, RP11-157B13.10, RP11-23E10.5, RP11-324E6.8, RP11-395E19.5, RP11-432M8.4, RP11-435I10.6, RP11-467N20.8, RP11-552E4.4, RP6-166C19.17, RP6-166C19.18, RP6-166C19.20, RP6-166C19.23, RPL41P5, TRBD1, TRDD1, TRDD2, TRDD3, TSPY16P, USP9YP22, USP9YP24, WI2-1043J20.1, GS1-388B5.8, TSPY21P,
AC063956.1, AC063956.2, CH17-184J24.5, RP11-483E23.12, RP11-536P16.11, AC087499.8, RP11-507A3.1, CT47A6, CTD-2057D4.2, RP11-153F5.2, RP11-105L10.1, RP13-177J6.1, RP13-177J6.2, AC010154.2, AC006335.10, TRAPPC2P9, CYP3A137P, RP1-37N7.7, TSPY18P, TSPY19P, ELOCP13, CTD-2579N5.4, RP11-42I10.3, LRRC36, CH17-223I5.7,
AP000351.4, RP11-485B17.12, KRTAP9-11P, AC137527.2, GU182354.3, DUX4L12, RP4-608O15.3, RP11-1236K1.11, RP11-790L1.3, LMO3, KRTAP5-14P, AL135842.1, RP11-492L8.1, FITM2, KSR1P1, RP6-166C19.12, RP6-166C19.13, RP6-166C19.15, RP6-166C19.16, RP6-166C19.19, RP6-166C19.21, PRAMEF28P, HCAR1, CPT1C, RPS27AP14

Transcription factor: ZNF483 (zinc finger protein 483)
